# nucleosome disassembly

Organism: Xenopus tropicalis
Source: Gene Ontology annotations
Aspect: biological process
Evidence codes: IBA biological aspect of ancestor

The controlled breakdown of nucleosomes, the beadlike structural units of eukaryotic chromatin composed of histones and DNA.

Genes annotated directly (3):
- atad2 (ATPase family, AAA domain containing 2): involved in, IBA
- atad2b (ATPase family, AAA domain containing 2B): involved in, IBA
- supt16h (SPT16 homolog, facilitates chromatin remodeling subunit): involved in, IBA

Identifier: GO:0006337
Parent terms: is a protein-DNA complex disassembly; is a nucleosome organization
